Compounds and their targets, Probes & Drugs
Organism: Homo sapiens

PD179613: PRKDC (cellular pActivity 5.72)
PD182284: PRKDC (cellular pActivity 5.75)
PD180728: PRKDC (cellular pActivity 5.77)
PD183330: PRKDC (cellular pActivity 5.78)
PD183366: PRKDC (cellular pActivity 5.79)
PD180593: PRKDC (cellular pActivity 5.8)
PD180597: PRKDC (cellular pActivity 5.89)
PD180600: PRKDC (cellular pActivity 5.96)
PD183014: PRKDC (cellular pActivity 5.97)
PD180047: PRKDC (cellular pActivity 6.0)
PD183142: PRKDC (cellular pActivity 6.02)
PD180598: PRKDC (cellular pActivity 6.05)
PD180379: PRKDC (cellular pActivity 6.1)
PD179854: PRKDC (cellular pActivity 6.27)
PD182750: PRKDC (cellular pActivity 6.28)
PD182728: PRKDC (cellular pActivity 6.33)
PD179676: PRKDC (cellular pActivity 6.4)
PD179756: PRKDC (cellular pActivity 6.46)
PD179927: PRKDC (cellular pActivity 6.46)
PD180587: PRKDC (cellular pActivity 6.58)
IC 86621: PRKDC (inhibitor; biochemical pActivity 6.92; cellular pActivity 6.92)
PD170686: PRKG1 (activator; biochemical pActivity 6.28; cellular pActivity 5.02)
Rp-8-CPT-cGMPS: PRKG1 (inhibitor)
PD071222: PRKG2 (biochemical pActivity 7.61); PRKG1 (biochemical pActivity 6.65)
BIO-2007817: PRKN (biochemical pActivity 7.41)
[125I]PrRP31: PRLHR (agonist)
PrRP-(24-31) (human): PRLHR (agonist; biochemical pActivity 7.3)
[125I]PrRP-20 (human): PRLHR (agonist; biochemical pActivity 9.9); PRLH (cellular pActivity 8.68)
NPY-(18-36) (human, pig): PRLHR (partial agonist; biochemical pActivity 5.1); NPY5R (agonist; biochemical pActivity 6.2)
PD007246: PRMT1 (biochemical pActivity 4.15)
DCLX069: PRMT1 (biochemical pActivity 4.75)
C7280948: PRMT1 (biochemical pActivity 4.89)
CID-2818500: PRMT1 (biochemical pActivity 4.96)
HIV-1 TAT (48-60): PRMT1 (biochemical pActivity 5.32); PRMT6 (biochemical pActivity 4.46)
TC-E 5003: PRMT1 (biochemical pActivity 5.82)
EOSIN: PRMT1 (biochemical pActivity 6.0); RMTA (biochemical pActivity 4.75)
PRMT6-IN-3: PRMT1 (biochemical pActivity 6.16); PRMT8 (biochemical pActivity 6.45); PRMT6 (biochemical pActivity 6.72)
DCPT1061: PRMT1 (biochemical pActivity 8.22)
PD129392: PRMT1 (cellular pActivity 4.72); DNASE1L3 (cellular pActivity 5.01); RMTA (cellular pActivity 4.14)
RM65: PRMT1 (inhibitor; biochemical pActivity 4.26); RMTA (biochemical pActivity 4.33)
